Organism: Homo sapiens
Source: Rat Genome Database disease ontology annotations
Evidence codes: EXP inferred from experiment; IAGP association of genotype and phenotype

Genes annotated directly (1):
- VWF: EXP from CTD; IAGP from ClinVar; IAGP from OMIM; 22 more

Disease: von Willebrand's disease 3
A von Willebrand's disease characterized by autosomal recessive inheritance of a severe quantitative defect or virtual absence of VWF in plasma, prolonged bleeding time, and more severe bleeding tendencies compared to the other types of von Willebrand disease that has material basis in homozygous or compound heterozygous mutation in the VWF gene which maps to chromosome 12p13.
Identifier: DOID:0111054
Synonyms: Type 3 Von Willebrand's Disease; Type 3 VWD; Von Willebrand disease III; von Willebrand disease, severe form; von Willebrand disease type 3; von Willebrand disease type III
Parent terms: is a von Willebrand's disease
